Organism: Homo sapiens
Source: Harmonizome dataset GeneRIF Biological Term Annotations
Set type: biological term
Association: gene-biological term associations from literature-supported statements describing functions of genes
Measurement: association by literature curation

Genes (18):
IL10 SCN5A MMP9 BMP2 VDR MMP1 TNF CXCL8 S1PR3 IRAK3 IL1B IL1A GJB6 TGFB1 MMP8 GJB2 TNFSF11 FGF2

Gene list: implant
